Organism: Homo sapiens
Source: ChEA3 tissue library, lung
Content: genes co-expressed with the factor in samples of this tissue

Co-expressed genes (300):
BCL3 NFKB1 TNIP2 ADORA2A ARID5A PNRC1 CHST7 PIM3 IRAK2 SMAP2 PIM1 TNFRSF1B DEDD2 SIAH2 SYTL3 DUSP2 NFKBIE BTG1 MAP2K3 ORAI1 STAT5A PHF1 NINJ1 TNFSF9 CYTIP
RUNX3 ZC3H12A AC125232.1 RP11-61L23.2 DUSP10 PITPNC1 TAP1 CREM FBXL15 PRR7 NFIL3 SLC15A4 IRF1 EFHD2 ELL NSMCE3 TIFA DUSP8 NFKBIA PPP3CC NFKB2 FBXL14 ABHD17A DDIT4 LYSMD2
NOD2 LITAF GNA13 PDE4A TRBJ2-2 SLC2A3 ZHX2 PTGER4 MTFP1 ITPRIP SERTAD1 ZNF296 SNAI3 RIPK2 RASSF5 CLEC2B HILPDA IER5 DNAJB9 RHBDD2 CD300A ISG20 RAB8B GFI1 RIN3
FTH1 CD7 RP11-651P23.4 TBC1D10A ANKRD37 STK17A IL12RB2 JMJD6 CORO7 RNF10 UBC SLC7A5P2 RASGRP1 PLCL2 BATF GBP2 SIPA1 PBX4 PIM2 HLA-C ADAM8 TRAF1 S1PR5 ALDOC ARL4C
ITPKB GTPBP1 GPR108 HSPA6 RHOH KLRB1 ZBTB2 PIK3IP1 TICAM1 KLHL21 TNFRSF18 RORA RNF166 CDC42SE2 ALKBH5 LTA TRBJ2-1 MAP3K8 CYBA FKBP11 GCH1 MAF1 CCL3L1 ZNF410 RNF19B
HLA-A BTG3 SELENOK RP11-887P2.3 IL2RG TERF2IP IL21R PIK3AP1 HLA-B TNFRSF4 EHD1 CMTM3 PPP1R16B GNA15 ADGRE5 ZNF394 B4GALT3 LPAR2 NFATC1 FYN ZNF821 PPP1R15A METRNL UBAP1 PRKCH
SMPD2 UQCRFS1P1 SH2D2A RELA RNASEK CCSER2 ERN1 ZNF335 BAK1 FRAT2 JUND GADD45G CH17-8C20.5 DNAJB1 TGFB1 RAB9A GATA3 NCR3 MAP2K1 RP11-572P18.1 SAP30 NR1H2 JAK1 SUPV3L1 EIF4EP2
TMEM120A HMCES BIRC3 N4BP3 ARF6 RP11-23J18.1 RPL18AP3 P4HA1 GABPB1 FNBP1 TREX1 IRF8 XCL1 TBX21 ID2 ZDHHC18 PPTC7 KLF6 TRAF2 WTAP PRDM1 ADA SLC25A38 BCL7B FEZ1
CSRNP1 HBP1 SIK3 PLEKHO2 XCL2 CYRIA TSC22D3 TRDC CST7 MXI1 ADCK2 CCL3 RASSF1 TRGC1 IP6K1 INSIG1 DUSP5 SLC2A6 P2RY10 LRRC8C ZC3HAV1 PDE4B CCL3L3 BMAL1 TESK2
TRBJ2-4 EOMES PLEKHF1 SLC71A1 DDX24 MGAT1 ELMO2 UBE2D3 CDR2 TRGV7 SLAMF1 GNG2 ZFP36L2 SERPINB9 MYO1G CCL20 GUK1 TRGV10 TNIP1 FBXO33 CTDP1 ATG4D RNF113A FOXO1 CDC34
CDKN2D NCF1C SRGN LSM10 ACADS SMAD7 PDXP RAC1P2 GPBP1 RAB39B KLRC3 GS1-124K5.12 HLA-H PPP1R11 PILRA CSNK1G2 RNPEPL1 TNFAIP3 PLIN2 CYTH1 PPP2CA YARS1 PRKD2 NR3C1 ABHD17B
TFEB ZBTB48 GYPC SLC75A1 IL4I1 MAP3K3 CTD-2287O16.1 MARCHF3 FAM107B FAM53B HSPA7 GPR84 CSGALNACT2 MRPL53P1 RELT SOCS1 HECA CHIC2 CHPT1 RLF GPKOW NPM1P26 IRF7 IFNGR2 HLA-DRB7

Transcription factor: RELB (RELB proto-oncogene, NF-kB subunit)
